Organism: Homo sapiens
Source: Enrichr library Reactome 2022
Set type: genes taking part in a curated pathway
Resource: https://reactome.org/download-data

Genes (57):
- NCOR2 (nuclear receptor corepressor 2)
- ABCC1 (ATP binding cassette subfamily C member 1 (ABCC1 blood group))
- TACO1 (translational activator of cytochrome c oxidase I)
- SCO1 (synthesis of cytochrome C oxidase 1)
- MAFK (MAF bZIP transcription factor K)
- SURF1 (SURF1 cytochrome c oxidase assembly factor)
- COX5A (cytochrome c oxidase subunit 5A)
- CYCS (cytochrome c, somatic)
- HELZ2 (helicase with zinc finger 2)
- HMOX2 (heme oxygenase 2)
- COX14 (cytochrome c oxidase assembly factor COX14)
- TXNIP (thioredoxin interacting protein)
- STAP2 (signal transducing adaptor family member 2)
- SCO2 (synthesis of cytochrome C oxidase 2)
- COX7C (cytochrome c oxidase subunit 7C)
- COX5B (cytochrome c oxidase subunit 5B)
- COX8A (cytochrome c oxidase subunit 8A)
- COX7A2L (cytochrome c oxidase subunit 7A2 like)
- SIN3A (SIN3 transcription regulator family member A)
- CHD9 (chromodomain helicase DNA binding protein 9)
- HMOX1 (heme oxygenase 1)
- HBA1 (hemoglobin subunit alpha 1)
- COX7B (cytochrome c oxidase subunit 7B)
- TBL1XR1 (TBL1X/Y related 1)
- PPARA (peroxisome proliferator activated receptor alpha)
- NLRP3 (NLR family pyrin domain containing 3)
- COX6B1 (cytochrome c oxidase subunit 6B1)
- NCOR1 (nuclear receptor corepressor 1)
- BLVRA (biliverdin reductase A)
- TBL1X (transducin beta like 1 X-linked)
- SMARCD3 (SWI/SNF related BAF chromatin remodeling complex subunit D3)
- FABP1 (fatty acid binding protein 1)
- MBD4 (methyl-CpG binding domain 4, DNA glycosylase)
- COX6C (cytochrome c oxidase subunit 6C)
- COX4I1 (cytochrome c oxidase subunit 4I1)
- COX16 (cytochrome c oxidase assembly factor COX16)
- NCOA2 (nuclear receptor coactivator 2)
- LRPPRC (leucine rich pentatricopeptide repeat containing)
- NFE2L2 (NFE2 like bZIP transcription factor 2)
- COX6A1 (cytochrome c oxidase subunit 6A1)
- CREBBP (CREB binding lysine acetyltransferase)
- HM13 (histocompatibility minor 13)
- SIN3B (SIN3 transcription regulator family member B)
- ALB (albumin)
- BLVRB (biliverdin reductase B)
- NCOA1 (nuclear receptor coactivator 1)
- CARM1 (coactivator associated arginine methyltransferase 1)
- COX18 (cytochrome c oxidase assembly factor COX18)
- COX19 (cytochrome c oxidase assembly factor COX19)
- NCOA6 (nuclear receptor coactivator 6)
- HDAC3 (histone deacetylase 3)
- STAT3 (signal transducer and activator of transcription 3)
- LIN9 (lin-9 DREAM MuvB core complex component)
- PTK6 (protein tyrosine kinase 6)
- BRIP1 (BRCA1 interacting DNA helicase 1)
- COX20 (cytochrome c oxidase assembly factor COX20)
- RXRA (retinoid X receptor alpha)

Gene list: Cytoprotection By HMOX1 R-HSA-9707564
